Gene group: Autophagy-related complexes (ATG-CPX)
Species: Drosophila melanogaster
Database: FlyBase gene groups
Identifier: FBgg0000216
Child terms with annotated genes: Autophagy-specific phosphatidylinositol 3-kinase complex (ATG-PI3K) (4); Atg12-atg5-atg16 complex (ATG-C) (3); Atg1 protein kinase complex (ATG-PK) (4)

Autophagy-specific phosphatidylinositol 3-kinase complex (ATG-PI3K) (4):
- Atg6 (Autophagy-related 6)
- Pi3K59F (Phosphatidylinositol 3-kinase 59F)
- Vps15 (Vacuolar protein sorting 15)
- Atg14 (Autophagy-related 14)

Atg12-atg5-atg16 complex (ATG-C) (3):
Atg16, Atg5, Atg12

Atg1 protein kinase complex (ATG-PK) (4):
- Atg1 (Autophagy-related 1)
- Atg101 (Autophagy-related 101)
- Atg13 (Autophagy-related 13)
- Atg17 (Autophagy-related 17)
